# hsa-miR-152

Organism: Homo sapiens
Source: Harmonizome dataset TargetScan Predicted Conserved microRNA Targets
Set type: microRNA
Association: target gene-microRNA associations predicted using conserved miRNA seed sequences
Measurement: association by computational motif search

Genes (691):
HBS1L, XPO4, OBI1, CDC14A, MMP15, TEK, MED12L, NPEPL1, B4GALT6, OSBPL11, CDK5R1, LBR, CCT6A, ABCB7, GADD45A, ADGRB3, LRP2, NPTX2, ATP6AP2, ERRFI1, UBAP2L, BTBD3, USP32, TGFA, EOGT,
NOL4L, B4GALT5, PHAX, TRAK2, LEPROTL1, WDFY4, ZNF274, C1GALT1, TMEM132B, MAP3K9, USP6, QKI, BCL2L11, YTHDC2, CAND1, SIK1, YWHAB, DIPK2A, IL6ST, CABP7, HOXC8, MIER1, ATP7A, DDAH1, CCDC6,
CNTN4, SYNJ1, DNMT1, JMY, UCP3, NRP1, FXR1, ARL6IP1, NPTN, MMD, TOMM70, MACIR, WDR20, AGO4, ST18, SESTD1, ZFYVE26, CTSA, COL4A1, MLLT10, RAB34, DMXL1, ATP2B4, SOS2, ERBB3,
ESRRG, MEOX2, ITGA11, EYA3, CCKBR, MAFB, NHS, STX3, ARFIP1, PTEN, SESN2, PIK3C2A, FEZ2, EPB41L5, INHBB, PDE5A, MNT, SLC25A43, DNAJB12, LYSMD2, CUL5, VCF2, NCKIPSD, DOCK6, WNT1,
USP48, SOS1, DMPK, SNAP91, ITSN2, COL2A1, MAP3K4, MRAS, MMP13, TNRC6A, VCF1, NEURL4, S1PR1, SRSF11, ZNF322, PRNP, TMEM54, LRRC41, TANC1, ESCO1, PNPLA6, ELF5, LIPA, SPIRE1, AP4E1,
PCYT1B, AHDC1, AGO1, PPP6R1, PITPNM2, STX6, SMS, HOMER1, ALCAM, CIITA, LINC02860, SLC16A6, LMAN1, DEDD, NRAS, RASSF8, TMEM52B, HLA-A, SCAP, ARF4, GTF2H1, ASPH, TMEM266, DLGAP1, MAGI1,
PIGA, TMEM9B, MARCHF3, MTMR14, CLCN6, ADGRF5, KLF5, NFIX, KCNAB1, GPATCH8, GMFB, ADAMTS18, EIF4E3, FAM161A, DPYSL5, NOL4, PBXIP1, SPRYD7, INO80, BCLAF3, NCOA1, FMR1, IGF1, ZDHHC7, MDFIC,
ITGA5, ZNRF1, PTPN14, PRICKLE2, CHMP4B, GAPVD1, PHF3, SKIDA1, TBC1D8, SNN, RELCH, AKAP1, TMEM63B, FBXL19, OTX2, JARID2, GPR137C, NOG, MTMR1, INVS, ST8SIA3, FAM184A, EPN2, HLA-DQB2, ABCA1,
SLC25A44, NRARP, BMP3, ARHGAP21, DENND4C, CYTH3, FBN1, TGFB2, WDR47, NAT14, USP4, E2F7, RASAL1, ABCD3, ROBO2, MTSS2, BRPF1, SSR1, RNF38, ATP8A1, MTMR12, HLA-DQB1, NSD2, KLF4, PWWP3B,
MAF1, LIX1, FAM43A, ZDHHC23, STARD13, ELAVL2, ATP2A2, EGR3, LYSMD3, RGMA, RAB12, SECISBP2L, UBFD1, NDP, CYB5R4, DCUN1D4, PDIA3, SLC13A2, MITF, FOXF1, MTMR6, PIK3R3, PI4KA, DCP2, EML6,
UHMK1, SKP1, CDK19, GAP43, COL6A3, TGIF2, OTUD4, F3, PIK3IP1, ATXN1, ZDHHC22, LMTK2, ISM1, TSPAN18, PDE4D, ZFPM2, FAM168B, SACS, PHACTR2, MRPS10, MTCL1, TFDP2, ATP11A, TNFRSF1B, LRP8,
NFAT5, SNAPIN, MTMR9, WASHC2C, ROBO1, DSC2, USF1, EFNB2, TAF4B, TBC1D5, ARL8B, MDM4, ACVR1, SPTLC3, RMND5A, MTMR10, DDX6, HECW2, KIAA1549, CHST1, ESR1, SYT4, AGFG1, USP7, SBF2,
SULF1, SLC7A5, AMER1, RBM24, CEP63, ANKRD13A, PLAA, GOLT1B, WASHC2A, ADAMTS15, DYRK1B, MOSPD1, WNT10B, NT5C3A, SUDS3, WASL, MTF1, ZCCHC2, CHD1, PPP1CB, TMEM121B, PTCD3, CADM1, SNRK, ATP1A2,
POU3F2, EPS15, PDK1, TMSB4XP8, TNRC6C, ADCY2, TMSB4X, CDK8, GLRX5, UBE2W, RSBN1L, SERPINE1, JPH3, PTGES3, MASP1, SLC2A1, AKAP7, CHD7, MAFG, DNAJB4, PPP1R10, ROCK1, GABRA1, FAM234A, BCL7B,
SMIM13, CS, ATG14, TAF4, GNS, LTBP1, RUBCN, FUT9, VAV2, TMED7, MGAT4A, PHF20, GDF6, LIN28B, PTGS1, ADAMTS19, PNRC2, DDHD2, RLIM, ZBTB18, SIX4, SGCB, CCDC85A, BHLHE41, PRKAG2,
RAI14, YPEL3, ARHGAP20, BACH2, DYNLL2, ARK2N, TENT2, MPPED2, ZDHHC17, CHRNB2, STRADB, NAP1L1, SMIM17, CSF1, PDK4, CDKN1B, USP33, LAMA4, LDLR, RALGAPB, PPARGC1B, ZNF217, GPRC5B, CCDC71, MRPS25,
UBE2D1, MEX3C, FBXO11, USP12, CERS6, HHEX, SZRD1, CDON, NEURL1B, STK38L, FOSB, ARRDC3, NEUROD1, SRPK2, RXFP2, ITPK1, PTPRM, MACROH2A1, TET2, CAV2, PLEKHH1, CDC25B, GPCPD1, KIT, TNRC6B,
DLL4, KPNA4, DNAJC16, ELAPOR2, ABL2, UBN2, UBXN1, SMIM12, ATG4D, SCAF11, SMAD5, CHD9, MIGA2, PREX1, C12orf76, BAZ2B, POU4F2, ARHGEF12, FBN3, HLF, RALBP1, PRKAA1, DNAJC18, ERLIN1, ZBTB8A,
FAM81A, ZNF704, LYSMD1, HSPA4L, CEBPG, KIAA1217, LRP4, DHRS13, NPTX1, EMX2, RCC2, SAMTOR, SH2B3, SPIN1, BAHCC1, PPP1R9B, SLC24A4, COG5, SLC5A3, NCEH1, LIMD2, ADAMTS5, ITGA9, TXNIP, RAB14,
ZBED4, CNOT6, MOB1B, LRCH1, PTPRD, TSPOAP1, CTTNBP2NL, TSPYL1, CBLL1, CDK13, ULK3, NUMA1, UBE4B, C2orf68, ITGB8, FLOT2, UHRF1, DICER1, EPAS1, FBXO28, SNX27, RICTOR, HMGA2, CLOCK, ADAM17,
PPP1R12A, PPP1R9A, RAB24, UBE2D3, ACVR2B, ZC3H12C, NAA15, VASH2, STT3A, FOXK2, ETNK1, PRRG1, STX11, MOSMO, TBL1XR1, AQP11, EZH1, SPTY2D1, CNR1, SOX5, PLPP3, TIGD5, SLF2, MBOAT2, PATL1,
TRAK1, DMRTA2, C6orf136, DCK, CANX, PPARGC1A, EPB41L1, AJUBA, SLC45A3, GGA2, DLG2, IGDCC4, ARID3A, GLG1, PRR5L, IPO5, GATAD2B, SMAD2, RNPEPL1, ZNF784, USP47, CPEB4, MDGA2, KLF6, CPT1A,
NOVA1, RBFOX2, MET, PHIP, SFMBT1, TFRC, DYRK1A, SIRT7, ZFHX3, TPP1, SLC7A11, RORA, SH3TC2, SOCS3, FRYL, GAS1, KAT7, DSTYK, KCNH1, NAB1, TMCC3, DPP9, HDGF, SBNO1, KDM6B,
KLHL5, MAF, ANK2, CRTC3, EXTL3, SLC2A3, TRIM3, SCML2, CPD, MXD1, PSEN1, TMSB10, AMMECR1, NCS1, SYNCRIP, DCP1A, ARHGEF17, MAP1B, KDM7A, PRDM15, CNN1, NLK, MLEC, KCNQ4, ZMAT3,
ZNF618, CREB3L2, STXBP5L, KLC2, ZBTB7A, TNXB, PHC3, UBE3B, LIN28A, GPR180, RAB35, KIAA0232, AP1G1, VANGL1, CPLX3, RNF144B, RUNX1T1, TGOLN2, BRWD3, KMT2A, PPARD, ABTB3, ELMO1, MYBL1, MTA2,
ZBTB44, SMARCD1, CASZ1, MPRIP, RC3H1, E2F3, RNF44, TEAD1, LRFN1, TRPS1, OXSR1, ATXN7L1, PLP1, PODXL, KCNQ5, SERBP1, SENP5, MPP2, CAMK2A, SYT2, MLLT6, ERMP1, KPNA1, BCL7A, EPHA8,
TNPO1, CDK6, LCOR, TXLNG, ANKRD52, HMGB3, DUSP8, ETV1, NFYA, SH3KBP1, BCL11A, HIF1AN, SOX11, FGF2, IKZF1, SOBP, ARK2C, MAP3K2, BNIP5, PHF24, SYT1, TCF4, TMEM127, BAZ2A, NSD1,
FBXO33, ASPNAT, PTGR3, BCL2L2, CUX1, SHANK2, B4GALT2, FMNL3, NCAM1, ZHX3, KLHL18, MED1, SLC24A2, CBX5, SH3PXD2A, SPRY3

Link: http://www.targetscan.org/cgi-bin/targetscan/vert_70/targetscan.cgi?mirg=hsa-miR-152
